HP_ABNORMALITY_OF_THE_PROTEIN_C_ANTICOAGULANT_PATHWAY
Homo sapiens, MSigDB 2026.2.Hs, Human Phenotype Ontology

Abnormality of the protein C anticoagulant pathway. An anomaly of the protein C anticoagulant pathway, which serves as a major system for controlling thrombosis, limiting inflammatory responses, and potentially decreasing endothelial cell apoptosis in response to inflammatory cytokines and ischemia. A natural anticoagulant system denoted the protein C pathway exerts its anticoagulant effect by regulating the activity of FVIIIa and FVa. The vitamin K-dependent protein C is the key component of the pathway. Activated protein C (APC) cleaves and inhibits coagulation cofactors FVIIIa and FVa, which result in downregulation of the activity of the coagulation system. The endothelial protein C receptor stimulates the T-TM-mediated activation of protein C on the endothelial cell surface. The two cofactors, protein S and the intact form of FV, enhance the anticoagulant activity of APC. [https://orcid.org/0000-0002-0736-9199, PMID:12970121, PMID:15943976]

Exact source: HP:0030780

Members (14):
- ALG12 (ALG12 alpha-1,6-mannosyltransferase)
- ALG6 (ALG6 alpha-1,3-glucosyltransferase)
- ALG8 (ALG8 alpha-1,3-glucosyltransferase)
- B4GALT1 (beta-1,4-galactosyltransferase 1)
- COG8 (component of oligomeric golgi complex 8)
- DPAGT1 (dolichyl-phosphate N-acetylglucosaminephosphotransferase 1)
- DPM1 (dolichyl-phosphate mannosyltransferase subunit 1, catalytic)
- F5 (coagulation factor V)
- GGCX (gamma-glutamyl carboxylase)
- MPI (mannose phosphate isomerase)
- NGLY1 (N-glycanase 1)
- PROC (protein C, inactivator of coagulation factors Va and VIIIa)
- PROS1 (protein S)
- VKORC1 (vitamin K epoxide reductase complex subunit 1)
